# oxidized purine nucleobase lesion DNA N-glycosylase activity

Organism: Pseudomonas aeruginosa PAO1
Source: Gene Ontology annotations
Aspect: molecular function
Evidence codes: IEA electronic annotation

Catalysis of the removal of oxidized purine bases by cleaving the N-C1' glycosidic bond between the oxidized purine and the deoxyribose sugar. The reaction involves the formation of a covalent enzyme-substrate intermediate. Release of the enzyme and free base by a beta-elimination or a beta, gamma-elimination mechanism results in the cleavage of the DNA backbone 3' of the apurinic (AP) site.

Genes annotated directly (1):
- mutM (formamidopyrimidine-DNA glycosylase): enables, IEA

Further genes annotated to more specific terms (1):
- mutY (A/G-specific adenine glycosylase)

Identifier: GO:0008534
Synonyms: oxidized purine base lesion DNA N-glycosylase activity
Parent terms: is a oxidized base lesion DNA N-glycosylase activity
Child terms with annotated genes: 8-oxo-7,8-dihydroguanine DNA N-glycosylase activity (2)
